SSC4D (Homo sapiens): relations recorded in MSigDB transcription factor motif sets

SSC4D has its expression controlled by FOXJ1; REPIN1.